amblyopia
Homo sapiens, Harmonizome dataset HPO Gene-Disease Associations

Link: http://compbio.charite.de/hpoweb/showterm?id=HP:0000646
Set type: phenotype
Association: gene-phenotype associations by mapping disease genes to disease phenotypes
Measurement: association by data aggregation

Genes (14):
- TBX1 (T-box transcription factor 1)
- CHN1 (chimerin 1)
- SCN8A (sodium voltage-gated channel alpha subunit 8)
- SOBP (sine oculis binding protein homolog)
- B3GAT3 (beta-1,3-glucuronyltransferase 3)
- PTEN (phosphatase and tensin homolog)
- GPR143 (G protein-coupled receptor 143)
- CRYAA (crystallin alpha A)
- PHOX2A (paired like homeobox 2A)
- NPHP4 (nephrocystin 4)
- CRYGC (crystallin gamma C)
- COL4A1 (collagen type IV alpha 1 chain)
- LAMA1 (laminin subunit alpha 1)
- TUBB3 (tubulin beta 3 class III)
